Organism: Saccharomyces cerevisiae
Source: YeastEnrichr library GO Cellular Component 2018
Set type: genes annotated to a Gene Ontology cellular component

Genes (29):
PUT4 ATR1 HIP1 GNP1 AGP1 AGP2 ALP1 CAN1 YHC3 VPS38 SCW4 ATG9 NPR2 LYP1 RNY1 NPR3 GAP1 SAM3 MMP1 TAT1 PAH1 BAP3 ATG5 TAT2 ATG8
AGP3 BAP2 SSY1 DIP5

Gene set: vacuole (GO:0005773)
